# protein transport into plasma membrane raft

Organism: Mus musculus
Source: Gene Ontology annotations
Aspect: biological process
Evidence codes: IMP mutant phenotype

The directed movement of a protein into a plasma membrane raft.

Genes annotated directly (3):
- Tsc2 (TSC complex subunit 2): acts upstream of or within, IMP PMID:18511518
- Clip1 (CAP-GLY domain containing linker protein 1): acts upstream of or within, IMP PMID:18511518
- Umod (uromodulin): acts upstream of or within, IMP PMID:29357410

Identifier: GO:0044861
Parent terms: is a protein transport into membrane raft; is a protein localization to plasma membrane raft
